# CUDR

Organism: Homo sapiens
Source: miEAA, NPInter mature

microRNAs (11):
- hsa-miR-185-3p
- hsa-miR-129-5p
- hsa-miR-143-3p
- hsa-miR-16-1-3p
- hsa-miR-195-3p
- hsa-miR-7-1-3p
- hsa-miR-7-5p
- hsa-miR-182-3p
- hsa-miR-125a-3p
- hsa-miR-582-3p
- hsa-miR-124-3p
